Organism: Mus musculus
Source: Enrichr library MGI Mammalian Phenotype Level 4 2024
Set type: genes associated with a phenotype
Resource: http://www.informatics.jax.org/

Genes (12):
Eng, Rpgrip1l, Shc1, Atp11a, Ednra, Sema3c, Tdg, Foxm1, Edn1, F2r, Enpp1, Vegfa

Gene list: Abnormal Carotid Artery Morphology MP:0004181
